Organism: Homo sapiens
Source: miEAA, miRPathDB GO Molecular function mature

microRNAs (33):
- hsa-miR-302d-5p
- hsa-miR-182-5p
- hsa-miR-222-3p
- hsa-miR-1185-2-3p
- hsa-miR-548e-5p
- hsa-miR-302b-5p
- hsa-miR-4699-5p
- hsa-miR-654-3p
- hsa-miR-4301
- hsa-miR-203a-3p
- hsa-miR-4264
- hsa-miR-513c-3p
- hsa-miR-206
- hsa-miR-26a-5p
- hsa-miR-193b-3p
- hsa-miR-3162-3p
- hsa-miR-130a-3p
- hsa-miR-324-5p
- hsa-miR-204-5p
- hsa-miR-9-5p
- hsa-miR-22-3p
- hsa-miR-6740-3p
- hsa-miR-194-3p
- hsa-let-7f-2-3p
- hsa-miR-33b-5p
- hsa-miR-29a-3p
- hsa-miR-92a-3p
- hsa-miR-3606-3p
- hsa-miR-1233-5p
- hsa-miR-1207-5p
- hsa-miR-6778-5p
- hsa-miR-513a-3p
- hsa-miR-1185-1-3p

microRNA set: transcription cofactor binding
